Goblet cells
Mus musculus, PanglaoDB

Organ: GI tract
Germ layer: Endoderm

Canonical markers (16):
- Agr2 (anterior gradient 2)
- Atoh1 (atonal bHLH transcription factor 1)
- Ccl9 (C-C motif chemokine ligand 9)
- Guca2a (guanylate cyclase activator 2a (guanylin))
- Itln1 (intelectin 1 (galactofuranose binding))
- Manf (mesencephalic astrocyte-derived neurotrophic factor)
- Muc13 (mucin 13, epithelial transmembrane)
- Muc17 (mucin 17, cell surface associated)
- Muc2 (mucin 2)
- Muc4 (mucin 4)
- Muc5ac (mucin 5, subtypes A and C, tracheobronchial/gastric)
- Muc5b (mucin 5, subtype B, tracheobronchial)
- Phgr1 (proline/histidine/glycine-rich 1)
- Spdef (SAM pointed domain containing ets transcription factor)
- Spink4 (serine peptidase inhibitor, Kazal type 4)
- Tff3 (trefoil factor 3, intestinal)

Other markers (21):
- Aqp3 (aquaporin 3)
- Bace2 (beta-site APP-cleaving enzyme 2)
- Cdon (cell adhesion associated, oncogene regulated)
- Cdx2 (caudal type homeobox 2)
- Clca1 (chloride channel accessory 1)
- Creb3l1 (cAMP responsive element binding protein 3-like 1)
- Fcgbp (Fc fragment of IgG binding protein)
- Galnt12 (polypeptide N-acetylgalactosaminyltransferase 12)
- Klk1 (kallikrein 1)
- Krt20 (keratin 20)
- Krt7 (keratin 7)
- Lrrc26 (leucine rich repeat containing 26)
- Nlrp6 (NLR family, pyrin domain containing 6)
- Otogl (otogelin-like)
- Pdia5 (protein disulfide isomerase associated 5)
- Pla2g10 (phospholipase A2, group X)
- Rep15 (RAB15 effector protein)
- Slc9a8 (solute carrier family 9 (sodium/hydrogen exchanger), member 8)
- Tmem207 (transmembrane protein 207)
- Tpsg1 (tryptase gamma 1)
- Zg16 (zymogen granule protein 16)
